Organism: Danio rerio
Source: Gene Ontology annotations
Aspect: molecular function
Evidence codes: IBA biological aspect of ancestor

Genes annotated directly (3):
- hip1rb (huntingtin interacting protein 1 related b): enables, IBA
- hip1 (huntingtin interacting protein 1): enables, IBA
- dctn2 (dynactin subunit 2): contributes to, IBA

GO term: cytoskeletal protein-membrane anchor activity
The binding activity of a molecule that brings together a cytoskeletal protein or protein complex and a plasma membrane lipid or membrane-associated protein, in order to maintain the localization of the cytoskeleton at a specific cortical membrane location.
Identifier: GO:0106006
Synonyms: cytoskeletal protein to membrane recruiting activity
Parent terms: is a cytoskeletal adaptor activity; is a protein-membrane adaptor activity
